Disease: Revesz syndrome
Species: Rattus norvegicus
Database: Alliance of Genome Resources disease annotations
Description: A dyskeratosis congenita that has material basis in a mutation of the TINF2 gene on chromosome 14q12.
Identifier: DOID:0070026
Synonyms: DKCA5; dyskeratosis congenita, autosomal dominant 5; exudative retinopathy with bone marrow failure; Revesz Debuse syndrome
Parent terms: is a syndrome; is a Autosomal Dominant Dyskeratosis Congenita; is a Metabolic Bone Diseases
Evidence codes: IEA electronic annotation

Associated genes (1):
- Tinf2 (TERF1 interacting nuclear factor 2): implicated via orthology, IEA based on TINF2 (Hsa)
